# 540 min post first-cleavage Ce

Organism: Caenorhabditis elegans
Source: WormBase development annotations

The time period encompassing the 540th minute post first cleavage at 20 Centigrade with respect to Sulston's lineage tree.

Genes expressed at this stage: WBPaper00040986 (56):
nhr-25 ttx-3 ceh-6 pal-1 C50F7.5 unc-130 C25D7.10 lin-26 saeg-2 egl-5 die-1 attf-4 pha-4 egl-27 rbm-26 madf-10 mnm-2 cnd-1 tbx-8 tps-2 nhr-23 cdc-5L myrf-2 glp-1 cep-1
F21D5.9 nhr-69 ges-1 dhhc-10 zip-8 swsn-7 lin-39 nhr-171 sup-37 fkh-4 nfyb-1 alr-1 R144.3 sdz-28 gadr-1 nhr-68 pgp-3 eor-1 nhr-49 ceh-43 ceh-16 ceh-41 elt-6 rad-54.L2 lsy-27
mab-5 ama-1 ceh-21 elt-1 dsl-1 moe-3

Identifier: WBls:0000651
Parent terms: is a occurrent; is a C. elegans life stage occurring during 3-fold embryo; part of 3-fold embryo Ce
